Disease: episodic ataxia type 5
Species: Xenopus tropicalis
Database: Alliance of Genome Resources disease annotations
Description: An episodic ataxia that is characterized by dysarthria and vertigo, develops in early childhood, and has material basis in autosomal dominant inheritance of mutation in the CACNB4 gene.
Identifier: DOID:0050993
Synonyms: EA5
Parent terms: is a cerebellar ataxia; is a episodic ataxia
Evidence codes: IEA electronic annotation

Associated genes (1):
- cacnb4 (calcium channel, voltage-dependent, beta 4 subunit): implicated via orthology, IEA based on CACNB4 (Hsa)
